Organism: Homo sapiens
Source: Gene Ontology annotations
Aspect: biological process
Evidence codes: IEA electronic annotation; TAS traceable author statement

Genes annotated directly (2):
- SLC35B2 (solute carrier family 35 member B2): involved in, TAS; IEA
- SLC35B3 (solute carrier family 35 member B3): involved in, TAS

GO term: 5'-adenylyl sulfate transmembrane transport
The process in which 5'-adenylyl sulfate is transported across a membrane.
Identifier: GO:1902558
Synonyms: adenosine 5'-phosphosulfate transmembrane transport
Parent terms: is a purine ribonucleotide transport; is a adenine nucleotide transport; is a sulfur compound transport; is a purine-containing compound transmembrane transport; is a nucleotide transmembrane transport
